Disease: combined oxidative phosphorylation deficiency 14
Species: Rattus norvegicus
Database: Rat Genome Database disease ontology annotations
Description: A combined oxidative phosphorylation deficiency characterized by neonatal onset of global developmental delay, refractory seizures, and lactic acidosis that has material basis in homozygous or compound heterozygous mutation in the FARS2 gene on chromosome 6p25.1.
Identifier: DOID:0111477
Synonyms: COMBINED OXIDATIVE PHOSPHORYLATION DEFECT TYPE 14; COXPD14
Parent terms: is a autosomal recessive disease; is a combined oxidative phosphorylation deficiency
Evidence codes: ISO sequence orthology

Genes annotated directly (1):
- Fars2 (phenylalanyl-tRNA synthetase 2, mitochondrial): ISO from OMIM; ISO from ClinVar PMID:22499341
